Organism: Homo sapiens
Source: Enrichr library Rummagene kinases
Set type: gene sets mined from supplementary tables of open-access papers
Resource: https://rummagene.com/

Genes (528):
A1BG, ABCA13, ABCA3, ABHD12B, ABLIM1, ABLIM2, ACAN, ACOT7, ACP5, ADAM23, ADAM33, ADAP1, ADCYAP1R1, ADGRD1, ADPRHL1, ADRA1A, ADRA1D, ADRB1, AFAP1L2, AGAP2, AGXT, AHRR, AJAP1, AMIGO2, ANKH,
ANKRD35, ANKS1B, ANO2, ANO5, AP5B1, APCDD1, APLP2, ARAP3, ARHGAP22, ARPP21, ARSI, ARTN, ATP4B, ATP8B1, B4GALT1, BAIAP2, BAIAP3, BCAR1, BCL6B, BCR, BEGAIN, BIK, BMP2, BMP7, BNC1,
BNIP3, BTBD9, BTN1A1, BUB1B-PAK6, CA7, CABP1, CACNA2D3, CACNG1, CALCOCO2, CBLN1, CCDC136, CCDC154, CCDC43, CDC42EP1, CDK5R1, CDKN2AIP, CEACAM1, CEACAM5, CEACAM6, CEACAM7, CEP104, CEP131, CEP43, CFAP61, CHCT1,
CHD5, CHL1, CHN2, CHRDL2, CHRNA4, CLDN23, CLEC2L, CMTM2, CNTN4, CNTNAP5, COL4A3, COL6A2, COL9A3, COQ7, CPNE9, CRTC3, CSRNP1, CUX2, CYB561, CYB5R2, CYP2D6, CYP2D7, CYP39A1, CYRIB, CYTIP,
DEGS2, DENND2D, DGKQ, DISP3, DLG1, DLG4, DLX5, DMKN, DNAH10, DNAH3, DNAJB14, DNAJC4, DOK1, DPY19L2, DPY19L2P1, DPY19L2P2, DPYSL3, DUSP2, ECE2, EEF2K, EFHB, EGFL7, EGR3, EIF4E3, EIF4G3,
ELFN1, ELOVL5, EML2, ENTPD7, EOMES, EPHA10, ERBIN, ESRP1, EVA1C, EYA2, FADS6, FAHD2A, FAHD2B, FAM20A, FBLIM1, FBXL15, FERMT3, FGF14, FIBCD1, FIGNL1, FMNL1, FNDC1, FNDC11, FOS, FOXN1,
FOXN4, FRK, FSTL1, GABARAP, GABBR2, GABRA2, GABRA5, GAD2, GALNT6, GALNT9, GAS2L2, GCC1, GCGR, GDF6, GFI1, GIPC1, GIPC2, GJB3, GLB1, GNAI1, GNAL, GOLGA7B, GPATCH2, GPR173, GPRC5C,
GRB7, GRIK2, GRIN2A, GRIN2C, GRTP1, GSX1, GTF2H2, GTF2H2C, GTF2H2C_2, GUCA2B, HACD1, HAGH, HAND1, HAS1, HAS3, HCN4, HECW1, HEXB, HEXD, HFE, HMX1, HOPX, HOXB5, HOXC8, HS3ST2,
HSBP1L1, HSD17B12, HTR4, HYDIN, HYOU1, ID1, IFT80, IKZF1, INHBB, INPP5J, INTS1, IQANK1, IRAK2, IRAK3, IRF4, IRF6, ITGA2, ITIH5, IYD, JAG2, JARID2, KANK1, KCNA7, KCND2, KCND3,
KCNH6, KCNIP4, KCNJ2, KCNK13, KCNN2, KCNQ4, KCTD21, KDF1, KIF19, KLF11, KLHL21, KLK6, KLRG2, KRT18, LATS1, LDLRAD4, LHX1, LHX8, LINGO2, LMAN2, LMO7, LRAT, LRRC24, LRRC37A, LRRC37A2,
LRRC37A3, LRRC37B, LRRC4B, LRRC75B, LRRN2, LSM2, LTB4R, MADCAM1, MAFB, MANSC1, MAP3K1, MAPK4, MBP, MCRS1, MED9, MEIS3, MEIS3P1, MEIS3P2, MEST, MFN1, MFNG, MICOS10-NBL1, MID1IP1, MIER2, MINDY4,
MLPH, MMP25, MPPED2, MRPS10, MRTFB, MSLN, MT4, MTMR7, MX1, MX2, MYBBP1A, MYDGF, MYNN, MYORG, N4BP3, NAA60, NAGS, NBL1, NCMAP, NCOR2, NDRG2, NECAB3, NELL1, NELL2, NETO1,
NEU4, NEURL3, NFASC, NGF, NGRN, NHLRC4, NIPAL3, NKAIN4, NKX2-4, NKX2-6, NLGN4X, NLGN4Y, NLRP2, NLRP7, NMBR, NOD2, NOVA2, NPAS1, NQO1, NR2E1, NR4A1, NRP1, NRXN3, NSD2, NTF4,
NXPH4, OPLAH, OSBPL5, PABPC1, PABPC3, PAK6, PARVG, PAX6, PDGFRL, PDIA3, PDLIM1, PDLIM7, PENK, PGM3, PGRMC1, PIP5K1B, PLAAT5, PLCB4, PLCH2, PLPPR5, PLXNA4, PNMA2, POLN, POLR3G, PPL,
PPP1R37, PPP2R2C, PPP2R5B, PRDM14, PRKAA2, PRKAG2, PRKCB, PRKCH, PROKR2, PROM1, PRRX2, PSG1, PSG3, PSG4, PSG6, PSG7, PSG8, PSG9, PTCH1, PTGR1, PTH2, PTK2, PTPRJ, PUS7, RAP1A,
RASAL2, RASEF, RASGEF1C, RASGRF2, RAX, RBM47, RCAN3, REC8, RFLNA, RFX4, RFX6, RHPN2, RHPN2P1, RIMS2, RNASET2, RNF112, RNF114, RNF130, RNF166, RNF180, RNH1, RUNDC3B, SACK1C, SALL1, SARS2,
SCN11A, SCP2, SCRT1, SDK1, SEC14L4, SEC31B, SELENOO, SEMA4C, SEMA5A, SEMA6D, SERHL, SERHL2, SH2D2A, SH3BP2, SHANK2, SHANK3, SHARPIN, SHROOM1, SIM1, SIPA1, SKIDA1, SLC10A3, SLC16A13, SLC16A14, SLC16A3,
SLC16A5, SLC1A2, SLC22A3, SLC26A6, SLC26A8, SLC27A6, SLC30A2, SLC34A3, SLC45A1, SLC6A12, SLC6A19, SLC6A2, SLC6A20, SLC7A8, SLFN11, SLFN13, SMDT1, SMG6, SMIM20, SORBS2, SOX1, SP140, SP140L, SP6, SPACA4,
SPATS1, SPINT1, SPIRE1, SRSF5, SSTR5, ST6GALNAC2, ST6GALNAC5, ST8SIA1, ST8SIA5, STAB1, STEAP1, STEAP1B, STK32A, STMND1, STX6, SULT4A1, SUMO3, SYCE1, SYNJ2, SYT12, TBC1D22B, TBX10, TBXT, TCF12, TCF24,
TCF7, TENT5C, TERT, TEX12, THRB, TIAM2, TJP2, TLE2, TLX3, TMC1, TMC8, TMEM132E, TMEM171, TMEM179B, TMEM242, TMEM259, TMEM52, TOP2A, TOP3A, TRABD2B, TRAF1, TRIM58, TRIM67, TRNT1, TRPC4,
TRPM1, TRPM3, TTC27, TTC39A, TTC7A, TTC7B, TUBB3, TWIST1, TWIST2, UPP1, UST, VASN, VDR, WDR82, WIPF3, WNK2, WT1, XKR8, ZAN, ZBTB6, ZBTB7C, ZC3HC1, ZFP62, ZFR, ZFYVE28,
ZIC5, ZMIZ1, ZNF23

Gene set: PMC8564895-jciinsight-6-132335-s029.xlsx-Vec sPIF DM CpGs-Unnamed 8 DMPK
Study: PMC8564895
